# Bone Cysts

Organism: Homo sapiens
Source: Harmonizome dataset DisGeNET Gene-Disease Associations
Set type: disease
Association: gene-disease associations curated from genetic association studies
Measurement: genetic association by data aggregation from genome-wide association and other genetic association studies

Genes (35):
- B2M (beta-2-microglobulin)
- BSCL2 (BSCL2 lipid droplet biogenesis associated, seipin)
- BTNL2 (butyrophilin like 2)
- TREM2 (triggering receptor expressed on myeloid cells 2)
- SDHB (succinate dehydrogenase complex iron sulfur subunit B)
- CKAP2 (cytoskeleton associated protein 2)
- TRIM37 (tripartite motif containing 37)
- ATP2A2 (ATPase sarcoplasmic/endoplasmic reticulum Ca2+ transporting 2)
- SDHC (succinate dehydrogenase complex subunit C)
- FGFR1 (fibroblast growth factor receptor 1)
- SEC23B (SEC23 homolog B, COPII component)
- KLLN (killin, p53 regulated DNA replication inhibitor)
- FOS (Fos proto-oncogene, AP-1 transcription factor subunit)
- TMEM119 (transmembrane protein 119)
- MMP13 (matrix metallopeptidase 13)
- SH3BP2 (SH3 domain binding protein 2)
- TYROBP (transmembrane immune signaling adaptor TYROBP)
- BMP2 (bone morphogenetic protein 2)
- HLA-DRB1 (major histocompatibility complex, class II, DR beta 1)
- AGPAT2 (1-acylglycerol-3-phosphate O-acyltransferase 2)
- PIK3CA (phosphatidylinositol-4,5-bisphosphate 3-kinase catalytic subunit alpha)
- SDHD (succinate dehydrogenase complex subunit D)
- STK35 (serine/threonine kinase 35)
- PTEN (phosphatase and tensin homolog)
- PIP (prolactin induced protein)
- AKT1 (AKT serine/threonine kinase 1)
- PPARG (peroxisome proliferator activated receptor gamma)
- HOXC10 (homeobox C10)
- ZBTB20 (zinc finger and BTB domain containing 20)
- NOTCH3 (notch receptor 3)
- CAVIN1 (caveolae associated protein 1)
- KRAS (KRas proto-oncogene, GTPase)
- PDGFRB (platelet derived growth factor receptor beta)
- VDR (vitamin D receptor)
- CAV1 (caveolin 1)

Link: https://www.disgenet.org/browser/0/1/0/C0005937
